Organism: Mus musculus (genes given as human orthologs)
Source: Harmonizome dataset MPO Gene-Phenotype Associations
Set type: phenotype
Association: gene-phenotype associations from phenotyping studies of knockout mice
Measurement: association by various assays depending on phenotype

Genes (15):
- PRKG1 (protein kinase cGMP-dependent 1)
- TARDBP (TAR DNA binding protein)
- MBNL2 (muscleblind like splicing regulator 2)
- ATP2A1 (ATPase sarcoplasmic/endoplasmic reticulum Ca2+ transporting 1)
- APOE (apolipoprotein E)
- AR (androgen receptor)
- CLCN1 (chloride voltage-gated channel 1)
- DMD (dystrophin)
- IRAG1 (inositol 1,4,5-triphosphate receptor associated 1)
- NPR2 (natriuretic peptide receptor 2)
- RYR1 (ryanodine receptor 1)
- COL19A1 (collagen type XIX alpha 1 chain)
- MYBPC3 (myosin binding protein C3)
- SCN4A (sodium voltage-gated channel alpha subunit 4)
- CASQ1 (calsequestrin 1)

Gene list: impaired muscle relaxation
Link: http://www.informatics.jax.org/searches/Phat.cgi?id=MP:0003157
